microRNA set: mast cell differentiation (GO:0060374)
Species: Homo sapiens
Database: miEAA, GO Annotations indirect mature

microRNAs (54):
hsa-miR-30a-5p, hsa-miR-34a-5p, hsa-miR-193b-3p, hsa-miR-544b, hsa-miR-137-3p, hsa-miR-186-5p, hsa-miR-181c-5p, hsa-miR-4305, hsa-miR-32-5p, hsa-miR-4690-3p, hsa-miR-663a, hsa-miR-3622b-3p, hsa-miR-4504, hsa-miR-20a-5p, hsa-miR-101-3p, hsa-miR-6765-3p, hsa-miR-4433a-3p, hsa-miR-5684, hsa-miR-199a-5p, hsa-miR-25-3p, hsa-miR-218-5p, hsa-miR-4774-5p, hsa-miR-199b-5p, hsa-miR-4701-3p, hsa-miR-7-5p,
hsa-miR-146b-5p, hsa-miR-335-5p, hsa-miR-582-5p, hsa-miR-4524b-3p, hsa-miR-655-5p, hsa-miR-517-5p, hsa-miR-549a-3p, hsa-miR-221-3p, hsa-miR-658, hsa-miR-7162-3p, hsa-miR-92a-3p, hsa-miR-25-5p, hsa-miR-1262, hsa-miR-4768-3p, hsa-miR-3622a-3p, hsa-miR-19a-3p, hsa-miR-8063, hsa-miR-125b-5p, hsa-miR-367-3p, hsa-miR-92b-3p, hsa-miR-4490, hsa-miR-10b-5p, hsa-miR-4786-5p, hsa-miR-222-3p, hsa-miR-363-3p,
hsa-miR-6807-5p, hsa-miR-6736-5p, hsa-miR-500a-3p, hsa-miR-5685
